Organism: Homo sapiens
Source: Gene Ontology annotations
Aspect: biological process
Evidence codes: IBA biological aspect of ancestor; IDA direct assay; IEA electronic annotation; IMP mutant phenotype; ISS sequence or structural similarity

Genes annotated directly (8):
- MIR103A1 (microRNA 103a-1): involved in, ISS (part of cellular response to hydrogen peroxide; occurs in cardiac muscle cell)
- PARP1 (poly(ADP-ribose) polymerase 1): involved in, ISS
- CASP6 (caspase 6): involved in, IDA PMID:32298652
- ZBP1 (Z-DNA binding protein 1): involved in, IBA; IEA
- RIPK1 (receptor interacting serine/threonine kinase 1): involved in, IMP PMID:22028622; IMP (has participant CASP8; has participant FADD; has participant BIRC2) PMID:22274400; IMP (has participant RIPK3) PMID:22817896; IEA
- MIR107 (microRNA 107): involved in, ISS (part of cellular response to hydrogen peroxide; occurs in cardiac muscle cell)
- RIPK3 (receptor interacting serine/threonine kinase 3): involved in, IDA PMID:22265414; IMP (has participant RIPK1) PMID:22817896; IEA
- AIFM1 (apoptosis inducing factor mitochondria associated 1): involved in, ISS

Complexes and other annotated entities (1):
- hsa-miR-155-5p: involved in, IDA (occurs in dendritic cell) PMID:21355095

GO term: positive regulation of necroptotic process
Any process that increases the rate, frequency or extent of a necroptotic process, a necrotic cell death process that results from the activation of endogenous cellular processes, such as signaling involving death domain receptors or Toll-like receptors.
Identifier: GO:0060545
Parent terms: is a regulation of necroptotic process; is a positive regulation of programmed necrotic cell death
Regulates: positively regulates necroptotic process
